Organism: Mus musculus (genes given as human orthologs)
Source: Harmonizome dataset JASPAR Predicted Mouse Transcription Factor Targets 2025
Set type: transcription factor
Association: target gene-transcription factor associations predicted using known transcription factor binding site motifs
Measurement: association by computational motif search

Genes (2500):
SYCP3, PRAMEF7, DEFA6, SPIN2B, FAM241B, VN1R5, FBXW12, KLK1, H2AL3, KRTAP4-5, LOC107987479, OR4B1, ZNF34, SSX4B, PRL, LY6S, HILPDA, RDH16, CYP3A5, CLDN34, MSANTD5, SERPINA3, OAS1, IFNA7, OR8K3,
ALYREF, FAM9B, OR4C15, SPOP, SERPINA1, SERPINB9, MAGEA10, GZMB, KLK15, OR4X2, TINAG, OR2AG2, PNKD, TCL1B, CWC22, LRRTM1, OR5B3, MRGPRX1, SULT2A1, C4A, CES2, OR5P2, RNF26, EIF1AY, OR5AN1,
GBP6, ZNF429, PRSS2, KLRC1, CD300LF, NEGR1, SH3BP2, TAS2R14, H4C15, OR4A16, SERPINB6, TREML2, CDC5L, AAMP, KRTAP10-11, SPCS3, KRTAP4-1, GRIK5, ZNF574, CSTA, OR10AD1, SUPT20HL2, NDRG4, CLEC2D, ITGAL,
TNFRSF21, KRTAP4-3, ZNF845, AADACL4, ZNF780A, ACOT1, HBA2, CDH24, UNC13D, ALOX5AP, UBE2Z, OR2T5, PDE9A, DNMT3B, CCNI, DPEP3, RIBC1, OR8G5, CYP4F8, SCD, RNASE3, RIMBP2, LILRB5, SLC6A20, NR5A2,
SPATA31F1, MAGEB6, OBP2B, ALDH1A1, GSTM1, MYL2, ZNFX1, KCTD11, NANOS3, SHBG, APOL3, LIN52, OR10A3, DDX59-AS1, GSDMA, PABPC1L2B, UNC93A, CHIA, SLC51A, UBASH3A, ACP4, SLC6A1, CAPRIN1, PAQR5, ATP1A4,
IFT70B, PRDX5, SOAT2, PDCD1, PCDHB5, TRIM5, ARMC3, PAPPA, CES1, EXTL1, CCL27, GAL3ST3, CAMTA2, TMEM82, OR10AG1, RCAN2, CFTR, CD200R1, CYP4F2, NDUFAB1, POLR1D, KCNH8, SELENOW, PLP1, BGLAP,
POTEA, HSD3B1, NOM1, CUL4B, IFNL2, TLCD5, MFGE8, SLC25A34, OR2Y1, LMBR1, HRNR, EPS8L3, IFIT1B, ARHGAP5, TXLNG, ALDH6A1, NR1D2, SPATC1, NLRP4, SPAM1, SGK3, EPHA2, PTGIR, PKN2, RNF7,
AOC1, H2BC13, UGT1A6, IL22, PLIN4, SDHB, TRIM72, ZP3, LEPROT, ZNF892, SH2D3C, OR5D14, OR5D18, FZD2, AREG, IL11RA, SLFN12L, NELFE, SKIC2, PNMA8B, HECTD2, LTF, SEPTIN12, OR6B3, UGT3A2,
TRIM6-TRIM34, GPR162, KRTAP3-3, CCDC82, KLK10, SMC1A, TBX4, PXMP4, FOXH1, ADGRE1, CABP2, PPP1R2B, MAD2L1BP, LHFPL3, RDH5, GFY, ERLIN2, THSD4, JPH4, TEX19, BOLA1, ADH7, CAMK2A, FGD1, POLRMT,
H2AB2, PKP4, ZFYVE28, C1D, CD209, CUEDC1, KRT6C, CCDC42, SLC38A1, COL14A1, OR10H2, PTPN6, CSTB, QSOX1, NLRP1, GPT, ZNF233, NDUFA2, NPHP4, MAP2K5, SEMA4F, MS4A6A, BCL11B, TSPAN32, RAB39A,
ATP5F1E, INPP5F, PRKCD, OR5H15, AGPAT5, MRPL23, AIFM2, TSR1, OR5V1, TIGIT, LRP12, MED12, CAND1, HSPA12B, PRR29, AGPAT1, CNOT4, CDH17, AKAP4, FAM221A, TMEM259, SERPINB1, ERVFRD-1, TGM1, ODAD2,
USP49, OR5AL1, SLC25A2, BMF, JADE1, CNOT8, IRGM, TNIP1, FMO4, PXMP2, AGA-DT, COX6A2, NAT8, SLC27A1, OSGIN1, GSDMC, SHF, ST18, TINAGL1, TARS2, PABIR2, ENO3, PAM16, SLC6A12, CIMAP1A,
ACKR1, COX20, BRWD3, TUBB, RABGAP1L, SPRYD4, FSCN2, DENND6B, BUB1B-PAK6, VTA1, CFAP91, MYH6, SCUBE3, GLYAT, MYPN, TCEAL6, GRAMD4, ZNF724, CDHR5, TMPRSS9, CORIN, C2CD4C, FAM81B, PINX1, DNAJC14,
MAP3K21, S100A3, ANK3, PRR12, PALM3, CLPTM1L, CBR1, MMACHC, TMEM208, H2AC21, AMMECR1, MALL, GBP2, ASB10, SLC13A3, OR4C12, HLA-DMB, OR10Q1, SLC28A1, NUDT14, APRT, ZNF469, OR7E24, ZNF358, FAM110A,
SCAP, PLPP7, FCGR2C, TLR5, INS, NFE2L2, LRRC3C, AIM2, NPAS2, RIMBP3C, HOXC4, CNTNAP4, PBX1, STMN3, CPT1A, MAGEB2, GBGT1, S100A13, PLEKHH2, S100A1, RCAN1, SP8, DCC, ANTXRL, ADAT3,
NHLRC1, OR7A17, ECI2, PRKCB, SEC14L3, ATP2B4, ADGRF3, CDADC1, SFT2D1, C1S, IP6K1, NISCH, RABGGTA, SLC12A6, PDE3A, ZFPM1, EPHA1, DCAF12L2, GPR180, KIF5A, LBP, CLEC4C, PLPP2, NPPC, CXCR2,
MARVELD1, CCDC15, HID1, GJB6, ARHGAP22, NKD1, OR4C6, KLK6, RUNDC1, DACH1, KRT82, RNASE10, HS3ST3A1, DIPK1C, NT5DC2, KRT7, PMPCB, PCDH10, SSTR3, KNDC1, STAMBPL1, USH1G, FPR2, OR2A14, ZNF664,
CCDC92, ASPDH, ATP6V1A, MLXIPL, SGPP2, WDR54, NRAS, NEUROD2, ZYG11B, ZNF385A, QRFPR, SPRY4, CYP21A2, SPATA45, CARTPT, ACTC1, FABP3, CTSD, MBD6, SMARCA5, RNF44, BCL7B, FAXDC2, DPEP2, SLC16A8,
GSE1, BIK, ZNF791, NREP, GLTPD2, ARNT2, PERP, SLC26A5, TPGS1, FAIM, AHNAK, BPIFB1, VIL1, RDH13, EPAS1, MUC13, IRAG1, B4GALT5, GPR101, OR1N1, CATSPER4, SRC, SBSN, KCNAB2, CCDC3,
LOC112694756, C1QTNF1, STAT4, ANG, STRIP2, MYORG, SLCO1A2, CARD14, HMG20B, TLE5, CDH26, GLIS3, SHANK1, TRIP6, ITPR2, CCDC71, KNCN, KRT33A, LHFPL6, DNAJC22, CTTNBP2NL, SMIM44, PJA1, P2RY4, LRRIQ3,
FPGT, PLSCR1, FBXO39, PRSS56, GRK3, KIF19, CACNA1S, OTUD7A, EFNB2, STAT5A, LCN2, RTN4RL1, RASSF2, PPP2R5D, CEP135, CYP24A1, ADCY8, IP6K3, MAP3K4, N4BP3, GAPDH, PCDHA4, SLC5A9, PIP4K2C, JKAMP,
CCNDBP1, RUVBL2, ARL6IP4, SLC23A1, TPSB2, PIK3AP1, USP4, TMEM178A, MYO15B, RFX6, EHD2, ZNF503, PPP2CA, PROC, CD1D, FNDC4, DNAAF6, LIMK1, ADGRF5, PLA2G6, GIPR, LGALS12, TRAF4, ACY3, FGF16,
ADGRG3, MRPS35, TRARG1, UQCC5, WFDC13, CST3, MID1IP1, AQP12B, CEACAM21, TMEM139, MRGPRE, CLCF1, BMP10, VEGFB, GPRC5D, EEF1A2, SLIT3, GNPDA1, H2AC4, ALLC, ATP1A2, PPY, KL, ST14, SPACA4,
FGF13, MYCL, AFG1L, ANGPT4, OR4F17, SYCE3, BHMT, MARK4, LRRIQ4, MPL, NECAB3, SOS1, PIKFYVE, PTPRCAP, FAM193A, GREP1, TIMP3, FOXB1, GAL3ST1, SMIM20, UQCC1, TMEM45A, TIAL1, DQX1, NUDT11,
MAP7D1, ASPHD2, ROCK2, VN1R4, OR14C36, DRAXIN, TAC4, TIFA, TEX13D, SAMD4A, SOCS4, CSRP1, FOXA1, NIBAN3, BBIP1, ST6GALNAC2, NR0B1, TMEM200B, RHOU, CLDN25, RPRML, TRMU, POLR1B, SBNO1, TXN2,
TNXB, OSCAR, SPECC1, LTV1, EIF4G2, TTC13, TCTN1, KIF20B, PTGES3L, H1-0, MYL6B, RORA, GAST, KRTAP5-2, GUCY2C, ZNF202, PASD1, NFASC, TANK, CD300C, TMEM240, IL33, CD8A, RAC2, MKNK1,
SLC9A3, TFDP2, PSD2, PIM3, SNRNP70, NCDN, PRSS33, FGF8, KIAA0319L, PTF1A, NUS1, FBXO41, CCND3, ZCCHC12, AKR1B10, GPR156, HIPK2, TAGAP, PRSS38, MSN, KLRB1, UBL5, RXFP4, GFRA2, ENTPD6,
SLC22A9, SPNS1, APOC3, CCL23, GMNN, TEX38, GPRIN2, SEC31B, CERS1, VWA3B, PCYT2, RASL10A, ACTMAP, CS, AQP7, SEMA4G, HSPE1, MRPS26, TXNL1, SLC38A3, ADARB1, PKN1, CYP2A7, GABRD, HSPA5,
LCK, TTF2, TP53TG5, ATP2C2, ILDR1, TFF1, HYAL2, POU5F1, HPCAL1, STS, ISOC2, ARHGEF12, NTRK1, RNASEH1, EIF4E3, LDHA, GNB3, NELL1, NUDT18, HDAC3, RELL2, RAB5C, BCORL1, THSD7A, SMIM35,
HNRNPC, BSDC1, LMNB2, CHRNA2, SECTM1, TELO2, OR51S1, OPTC, COL13A1, GKN1, CRYGN, PLSCR3, RETNLB, NLRP9, ATP5MJ, SMCO2, CXXC5, TPCN2, KISS1, JDP2, GRAMD1A, CLSPN, FNIP2, USP44, SMYD5,
CLEC4D, NIPSNAP3A, BAIAP3, PRXL2B, TTLL8, ZNF512, GFRA4, LDHD, DEGS1, CFAP157, RAB1B, KLK9, PTPMT1, FAM199X, LTBP3, PSMB11, WNK2, HPGD, DPYS, TECR, PLP2, IFFO1, CFAP99, MYDGF, FMR1,
TAS2R13, DCDC2C, HACD4, YRDC, FBXW5, TUFT1, RP1L1, SLC6A11, SPINK1, BLOC1S5, INTS2, USP24, CASP6, PICALM, HCRTR1, SLC25A10, KRTAP5-11, RFTN2, ACE, PRKAG3, GSX1, NALCN, PADI6, CORO1B, CRYBB2,
ABLIM2, ADGRG6, WFDC5, INHA, CTAG1B, SLC48A1, TRAPPC10, IL17F, ZMYND15, PIP5KL1, ESRRG, WFIKKN1, PHKA2, PCNX3, RPL35, PICK1, TMOD3, AIPL1, SDR39U1, GNA11, RAMAC, TBATA, ZXDC, HBQ1, PADI3,
LPAR1, SYS1, TFF3, FZD5, ADAMTS16, COX7A2, STRA8, C1QTNF5, AK1, DEFB136, SERPINB3, CDH15, L3HYPDH, CLDN7, NLRP10, LAMTOR5, FAM151B, DUSP28, MTA1, TAF7L, SPAAR, MSH4, MYBPC2, TMEM198, PHF20,
SPDEF, TNFRSF13B, PRAG1, CACNA1E, PLB1, OCM, TRMT112, FFAR1, SOX14, GNRHR, PHC1, ITIH3, CCL8, CIDEB, MARK3, ABCE1, ANAPC10, SRRM3, CXCL3, ACTA1, SCO2, GOLT1A, LCN6, XPO1, PLCG1,
RSPH3, GPR83, PRRC2A, ADAD1, CCDC24, SMIM5, CCDC178, PHACTR1, KLK4, COL2A1, ARL6IP6, PRPF40A, STX18, OR5AC2, CCN4, CRHR1, ARHGEF11, XAF1, MTX1, PNPLA6, DOK7, TMEM8B, FAM221B, SYNJ1, ZBTB48,
SLC10A4, CEP295NL, MOSPD1, ANO6, ATP5F1D, NDUFB10, HR, IL24, ALPK3, TYMS, ALOX15, LAMA1, DNAH3, OR6C1, SEPTIN6, CHMP1B, UNC5CL, PAGR1, NFKBIL1, TXNDC16, DAZAP2, ZNF169, MFAP4, CLCN5, TEX264,
TTPA, KANK2, S1PR3, IFT54, RTL4, ASCL1, CDK12, NANOS1, SMC1B, OR56A3, SPATA21, KCTD8, MNDA, SLC17A2, ORM2, MCOLN3, CHD6, SCN5A, ATG9B, ZFC3H1, NACAD, DCST1, PEMT, DNASE2, L3MBTL4,
TSHR, MYBPC3, ATP5ME, EIF2AK2, SLC39A1, ZNF786, IDH3B, LRP6, SFRP5, PTER, ZPBP2, CEBPZOS, MPP3, WIPF2, NFATC4, ZDHHC6, KMT5B, STOX1, NUDT16, BRIP1, LY75-CD302, SFMBT2, INSR, ATP6V0B, G6PC1,
MAD2L2, NDUFAF3, RBFOX3, ZBTB43, ANXA3, CFB, CRB2, SEMA6A, SNRPD2, COL9A2, HSD17B14, FCGR1A, PIGQ, NHLRC4, GABRA4, SHROOM1, SACK1A, IRX4, N4BP2, SPPL2A, ECHS1, GPX7, LRIG2, CPLX2, ACSM1,
PSCA, SLITRK2, OMP, RNF112, PRSS22, GRIA1, DDX56, RUNDC3A, DEFB124, F5, GMFG, HRK, APCDD1, TLDC2, SERPINA2, SIGLEC9, XRCC3, AGO1, AQP5, DPP4, GET4, PRDX3, SEC23A, SLC25A23, DDX49,
COPE, KRTAP11-1, COPZ2, PRSS35, SHTN1, TRH, INTS14, WNK1, GSTCD, LRCOL1, HSD17B11, SENP1, CFAP418, SGTB, NLN, DTX1, LYST, ABCG8, SLC16A10, PLG, PBX2, KCTD16, CD160, LNX2, RHPN1,
LYZL4, SORBS3, SDC2, DIAPH1, RDM1, PHF23, LZIC, NMNAT1, RHOD, KCTD20, BRD3, DMTF1, UCMA, SSTR4, WDR24, RARS1, MAF, CBX8, GAA, ARV1, INTS6, ERCC5, CCDC91, PROSER2, DDX6,
HSPB8, CD300LG, CCKBR, COPS3, USP51, MSGN1, SPHK1, MINDY4, OR51T1, GPR119, BMP7, SPESP1, AGXT, CYP4F12, EPX, XPO6, PUM1, HLF, PPP1R1B, SLC13A2, BRAF, CEP85, EXD2, TOPAZ1, MCMBP,
SSC4D, SBK1, OR5L1, GPR88, PLPBP, MFAP1, DPPA2, FUNDC1, FAM110B, EMILIN1, IRF1, DIDO1, COL5A2, TRUB1, TAOK2, PARN, ABL2, GDNF, MMP1, SLC22A5, GSTP1, ICAM1, RRAD, CSF3R, UGT1A7,
SHOX2, TCP10L, NDFIP2, TSPO2, SLC60A2, DUT, DHCR7, RMC1, SLC25A39, RBMXL1, NAT9, PLEKHN1, OR9I1, FGR, PALM, PCTP, RUSC1, CMC4, ERC2, ITIH1, CYP17A1, CCDC188, SRP9, CRB3, AJM1,
TAF9, MSS51, TREX2, AWAT1, SURF4, POLE, IGSF23, CIBAR1, CDC34, ATAT1, WDR83OS, ZDHHC12, ADPRH, AJUBA, ASGR1, FAM236B, SNX17, EIF2B4, TEN1, ELP4, CIMIP1, NPDC1, SNRPA, MOV10, PRSS41,
SPHK2, PLIN5, ATP5MC3, UQCR10, TRIM31, ZMIZ2, HPDL, MYO7A, HADH, RTP3, ZMAT5, CBX7, RHBG, EMB, CDX1, SLC45A1, LHX4, ISX, KCNMA1, DOCK5, DCST2, CHCHD6, STX6, SMIM22, HTRA4,
SAA4, SNX32, SAXO2, EFL1, PAX4, TIPE2, NGLY1, SEC24C, ECHDC3, NAPSA, ZDHHC9, PHOSPHO1, ANKRD40CL, OR52N2, C3, IL13RA1, PRKAR2A, IL4R, WFDC9, TPRA1, SYT7, TAGLN2, DRD2, ZNF467, ZEB1,
NCR1, DLX4, PCK1, PRKCA, MRPL33, KISS1R, TBC1D5, UBIAD1, LKAAEAR1, CIB3, DYNLRB1, DUSP8, MYOD1, SLC25A13, LRRC27, STK32C, ETNPPL, OR8H3, NDST2, LNX1, CPLANE2, FGD2, CFH, CYP4F3, TRIM23,
CYFIP2, ANKRD13D, HBZ, PRSS21, MYL11, MTERF1, DNAJB4, PRKCZ, KANSL3, MSL2, TMEM201, LOC107985101, ACAA2, DMRTA2, DTX3, PCSK4, GAD1, ZIK1, SEC14L4, SASH1, TUBA1C, MEA1, DNTT, JPT1, PIPOX,
PPOX, IL20, MAT2A, PCSK7, KSR1, PEAR1, GMPPB, ECM1, GABRR3, ABI3, C5AR1, MIB2, SYNGR3, AMZ2, TCF7L2, PRPF18, FZD10, CD163, TBL1X, FGF23, ALX4, DGAT2, TMEM268, REG1B, NRCAM,
TEKT4, MDH1B, DCAF8L1, IGFBP4, SPMIP4, JRK, ADGRB3, SLC25A17, ZFR, SIAH1, MTERF2, BPIFA1, FAM3B, OR8A1, ZNF260, FGF6, MCOLN2, BTNL9, TMEM106A, NRSN2, GPR149, LDLRAD4, SLC45A3, AMOTL1, MTMR10,
FOXD1, TMEM135, SYCE2, ATP11B, CD177, LMCD1, SLC2A8, COMMD6, CCDC148, KCNE3, COMMD8, GULP1, PTK2B, MUSK, SCFD2, CLEC2L, KCNC2, HSPG2, MPP7, KEL, ABTB1, CHMP2A, LIF, MC2R, TLR3,
UPP1, RRP9, SPOCK2, CTDNEP1, HOMEZ, NLRP3, HESX1, USF2, FAM107A, SCAMP5, VARS2, S100G, SSR2, POLR2H, SH3PXD2A, PITPNM1, EIF5A2, KCNMB1, GRAP2, KCND1, NUDT12, GPR55, OR2AT4, ARX, BCL7C,
OXCT2, TMEM72, FAM131A, DLST, MEGF6, ZNF438, ABHD2, NME3, SAP25, APOOL, DRC9, PLA2G4C, PDXK, UPRT, FAM170B, LCE5A, KLHL33, ITGA2B, DDAH2, STC1, SLC22A6, HGD, NDUFA9, OR5K4, GABRR2,
PPP4R3C, USP46, STMN2, WSCD2, TIGD3, OR13A1, DSC3, CCDC120, DPF2, SMTNL2, PPP3CA, GIMAP5, IRAK1, TANGO2, ARVCF, PPP1R3B, SNX6, DYNLT4, DNMT1, CCR8, PGCKA1, EIF3D, RAET1E, METTL6, SH3BP1,
SNX24, TMEM164, SMIM10L1, KCTD1, TRIM54, MSMB, RSU1, GLP1R, SNX27, KIAA2012, CACNA2D3, SLC17A7, EBF4, DNAJB5, OR2W3, RNF145, CLUH, MAPK4, RNF217, SLC17A3, CALU, CIB2, HRCT1, MCRIP2, LMNA,
NMUR2, TRAPPC6B, SH2B1, MAMDC2, TCAIM, CPSF4L, MAP3K11, CASP14, HCLS1, GPR31, CLDN5, GNB1, GPRASP2, LDLRAD3, KLK5, PDGFRB, ADAMTS20, UBE2Q1, SMCO4, ASB2, TIRAP, SPAG11A, SLTM, WFDC8, RPL4,
MINK1, NEUROG1, CDH19, RTL8C, OR10G2, CELA3A, GABRA2, SESN1, APOL6, F12, SYT3, PWWP3B, PRKD2, MYLK2, ABCB11, KDF1, FSD1L, TMEM239, CTRL, MAPK1IP1L, S100A9, FBXL18, SOX8, SIX4, RIBC2,
MGST3, HACD3, GPR26, GASK1A, SPOCD1, NEMF, XDH, PCOLCE, FUS, WNT16, ATP5IF1, RAP1GAP2, RASSF6, BMP3, SYNE3, FBXO40, SLC16A12, ZNF648, ZYG11A, RICTOR, WFDC12, TTC39A, BMPR1B, DONSON, UROD,
HDLBP, SEPTIN2, MEDAG, NELFCD, RPEL1, EN1, PRR33, CRACR2A, ENO1, DGKA, BCO1, IRAK4, PUS7L, AHDC1, PNPLA2, BCAP29, MYBL1, BTBD16, GLIPR1L2, GNL3L, AZIN2, PPP2CB, UBXN2B, ALDOB, TSC22D4,
TRIM40, RFC5, MOCOS, CRKL, FAM135A, PPP1R27, TCEANC2, MRPL30, CHAC2, IREB2, TIFAB, EPB41L3, PUS1, CDKL5, SLC43A2, PCIF1, FLT4, IRF7, TRPV1, DPP9, EVA1C, TNNI3, NRXN1, COPRS, OR2V2,
GCGR, LYZL2, SLC30A10, VTI1A, RASSF10, FBN2, UPK1A, CLASP2, DEUP1, TBC1D23, ENTPD7, LMO7, FSD1, GPR37, PRRT4, CAPN8, SLC41A1, CYP2W1, ENO2, ARID1A, COL1A1, DELE1, CIMAP1B, IL18BP, ZNF641,
SYTL4, BLVRA, DCUN1D1, LZTS1, CD19, RNF227, WDR13, RNF32, EMP3, CTF1, GPR174, OTOP3, MANSC4, PPP2R5C, PLPPR3, FOXG1, ADAMTS13, ARHGEF1, ITM2C, MEGF9, GNAI2, RBCK1, OTUD5, EFCAB8, PRRG3,
FAM181B, DDIT4, IL15RA, PRDM12, AHRR, PLEKHA5, SLC46A2, ITCH, SVOPL, GPR137C, RCOR3, ESYT3, CISD3, PPP1R26, CEP350, XRCC1, PINLYP, PLD4, SRMS, PCDHGB1, HLA-DMA, BTG2, CEP128, SLC18A3, EXOSC5,
UBE2B, TPK1, TMEM182, SUPV3L1, CPNE1, IGIP, COL28A1, LTA, SIRT5, HMGN5, TMTC1, ZIC5, ZBTB37, ATP2B1, INTS12, NDUFV3, HCFC1R1, HTRA3, KIAA1671, CD244, CUL7, DAPK2, LRFN3, LY6D, ATP5PB,
BDKRB2, CACNA2D2, RPL15, SRI, AKAIN1, GIT1, PGF, GPAT4, ATP6V1B1, PYCR3, SPINK2, PRKG1, TMEM131, BCKDHA, MYCN, CDIP1, AFM, COL6A1, RNASE12, SIRPB1, CD99L2, NT5C1A, OR1B1, ATP4A, TLX2,
ADAM8, OR51Q1, MELTF, CRX, SPATA46, VAV3, TIMM10B, TOMM70, VAMP8, LDB2, DNMT3L, ZFAND3, TEX15, SYNPR, RAI14, ZPBP, MRO, PRRT1B, CLDN2, VSIG10L, TLE2, SCAF1, STX1B, SP7, MSANTD1,
APOBEC3H, TMEM74B, NCAM1, MEX3D, BSND, DEGS2, PLD5, OR10K1, RNPEP, VCAM1, FBXO30, MSANTD4, DHCR24, BARD1, MRGBP, TSFM, MIDN, ACTN1, MAP10, TCP1, HAMP, IGFBP6, NIN, VDAC2, KDELR2,
TSTD1, CLEC14A, PHETA1, IER3IP1, SEMA3B, PPP6R3, SMIM13, FBXL14, CRISPLD2, LY6G5B, ZDHHC17, SLC2A2, GABRB1, MRPL41, DCAF12, SCAMP4, RBM12B, GALM, PPP1R12C, FES, LPAR4, NEBL, RNF207, IZUMO4, SCFD1,
MON1A, SAMD13, SERHL2, AMOT, MKRN1, STRN3, AQP11, KCNJ14, PCDHB16, YJU2B, HOXB4, MAP2K3, RAET1G, PDZK1, GFUS, TRAPPC12, AP2M1, HOXC12, C1GALT1C1, JHY, CLBA1, LSAMP, CLDN19, CPNE4, ZMAT4,
B3GNT9, ADAM18, RNF123, WBP1, EPN1, R3HDML, KTN1, CIROZ, DYSF, OSMR, TCEAL7, C1QTNF9B, HTR5A, CHCHD3, IL10, VWF, TMEFF2, ZNF286A, RNF138, ACAD10, PAFAH1B1, EXOC1L, SACK1G, STARD3NL, KLHL12,
BPIFA2, ALDH4A1, NOP14, ANO8, FZR1, OTUD7B, GALNT6, COL18A1, BSG, NTSR1, EPB41L4A, WNT9B, STMND1, TRIM43B, GPRIN1, XKR6, SPAG8, BCLAF1, SIAE, CUEDC2, ELAPOR1, PPP1R9B, CYB5D2, CARD11, TMCO5A,
CCDC93, SLC6A8, RHOBTB2, CLN3, PIH1D2, NKAPD1, SUCO, MPP2, PHGDH, SIK2, PTGES2, KLHL28, TOGARAM1, PTS, VWA5A, CACNG8, SMARCD3, SLC16A5, TNNT3, PLA2G2F, SH2D1B, DEFB132, ZNF579, CSF2, CFI,
TBC1D10C, HEXIM1, CALML4, GLT6D1, ARHGAP15, SPO11, IRF2BPL, ARPIN-AP3S2, PIN4, KCNJ15, IL31RA, POLR2K, UBA3, CEP131, DLAT, TPH1, TNFRSF1A, FAM149A, PROX1, TRMO, CYLC2, RIPPLY3, KCNV2, DLGAP4, NDRG2,
BMX, SNX20, CHAMP1, SNRPA1, CDRT4, NDUFAF4, CDK2AP1, TNFRSF1B, DRC11, FIGNL2, NCKAP1L, MFN2, MUC3B, TTBK1, TIAM1, CEBPE, ALAS2, SLCO6A1, RNF19A, SAMD4B, FRMD8, TEKT1, STT3A, KLF3, ZNF354C,
CD207, PAX7, LYPD5, MINDY3, HTR3A, FAM50A, CLEC4M, VPS54, SOSTDC1, XPOT, SLC16A3, KLF7, GDF3, EPOP, CAMSAP2, LRRC17, CARMIL2, MUC4, SPPL2C, BIN1, CNIH2, GALNS, TRAPPC2L, MOXD1, BRIX1,
DLX6, COQ8B, CNFN, HAP1, RAB29, MAFK, ATP2A1, FPGT-TNNI3K, CFAP100, CXCL16, RAB44, LYNX1, DHDDS, PRICKLE1, INPP5J, BRD2, IL27RA, PI16, GPR50, ATXN7L2, HOXC9, ULK4, TMED4, HAUS7, DLGAP3,
GDI1, SEPTIN5, PDIA6, SPATA31H1, PPP1R8, ADAMTSL2, TNPO3, IRAK1BP1, SLC22A13, HRH2, NADSYN1, TRIM8, OCEL1, KHK, MORC2, COL6A5, CADM2, KIFC2, ZFTRAF1, GDPD5, MYC, NDUFC1, URM1, KCNF1, EBAG9,
IMPA2, MMGT1, SERPINA5, ODF1, TBC1D8B, NPY2R, GADD45B, CCR1, CENPA, OR8U3, CNKSR3, NUBP2, MIURF, PIDD1, BTBD10, KIT, VIPAS39, WDR27, PCYT1B, DGKH, KDR, CYCS, DCAF10, HMGA1, PDLIM7,
TMEM276, OR4F6, PPM1H, ATL3, STK24, KRABD1, TM7SF2, PAN3, SULT1B1, FGF3, PLLP, PMM1, CAPZA1, CYP7B1, PPM1E, GPIHBP1, PAFAH1B3, CNOT9, GMPR2, TEDDM1, PRKAG1, PDPK1, ZNF703, MST1R, ABCB6,
ZNF280C, PALS2, CD40, CEP57, SLC7A8, PDGFA, KCNRG, SLC35E1, RAB26, ITGA3, CER1, POU6F1, UCP3, NOTUM, OIT3, HABP4, DERA, CXXC1, ADAMTS5, SHISA4, VAPA, BATF, SLC5A4, CLIC1, KCNQ3,
EPHX1, CDS2, SPC24, FAM76B, TTI1, RPRD1B, CRABP2, PCDHGA1, FBP1, RIPPLY1, OR2AJ1, EBF2, TNFRSF18, CTCF, BEST2, ATP8A1, OR56B1, LYPD6, SLC26A2, TWIST1, ACVRL1, ISG20, CHCHD4, TRIM17, H2AC25,
LMAN1, AHSA1, PDE4C, GABPA, AVIL, STKLD1, ETFA, ACADS, ZP4, AEBP1, USP7, GIMAP8, NOTCH1, SPON2, ZFR2, VMAC, SAXO1, NAA50, HSD17B8, GNAI1, TLR6, GTF2H2C, TCN2, AKAP9, OR51V1,
CTPS1, CHST1, GRK2, SIRAL2, MTRES1, SRSF4, CCNA1, APOA5, RASSF3, NR5A1, NHERF4, CYP8B1, TXNDC12, TBCA, CEL, GAPDHS, MMD2, OGA, ZFP69, EVPL, NEK2, TMEM92, PLEKHS1, LDHB, TSLP,
PLA2G4E, SLC10A1, OR2C1, PLPP1, GADD45A, QRFP, APOC4, EXT2, MORC1, SLC25A45, LRRC4, FUT7, DNAI2, ADAT2, MROH5, EVI5L, NOXA1, SPSB2, SHISA5, TIMM50, FAM193B, PACSIN1, RNF208, GDPGP1, CIB1,
CAMTA1, OXSM, KCTD21, RASGEF1C, CDC37, OR56B4, ACVR2B, SLC25A37, ZFP36L2, AIF1L, CPNE5, TEKTIP1, CYB561, HSP90B1, ACOX1, CENPI, CLCA4, RANGRF, IL25, GLRX, ZNF512B, AMPD3, TLR4, ADAMTS15, SMIM1,
OPN1SW, CCDC158, CDR2L, LETM1, RAB9A, SNCG, TPM2, NMBR, COL4A5, RPS6KA1, ANK1, CLDN9, UBL4B, UBAC2, PRDM15, COMTD1, SLC22A7, SUMF1, PXDN, LACTBL1, SLC40A1, TBC1D10B, HHIP, UBXN8, NDUFA6,
ANO1, SCX, TNNT2, KLHDC9, ADA, SLC28A2, FBXL5, LRRC69, PSMG4, CD48, EHMT2, NPPA, ARHGAP44, LMAN1L, TRIM41, CYSLTR1, RHOF, ZDHHC15, LRRC71, LRFN4, ZNF420, UBASH3B, NAALAD2, TMEM217, NHEJ1,
CIB4, FAM156A, NCLN, TRIM21, DYNLT3, KCNK12, TMEM106B, SLC16A4, TUBGCP6, YIF1A, POU4F3, FRRS1, CNGA4, ANKRD9, HECW1, AFMID, PDE11A, GC, THAP3, IYD, SNX21, PER3, ABCB4, SLC38A7, ARL10,
MTFP1, ST6GALNAC5, CHST13, GTF3C1, EIF5, CRYBG2, MTARC1, CYBRD1, MRS2, SH3GL3, PATZ1, FZD4, PPP1R21, CAMK2N1, PLXNB3, PNMA6F, DPEP2NB, ABHD16B, FBXW4, TNFRSF12A, RORC, NDNF, CIZ1, CTXN2, PANK2,
RPL35A, PRNP, RPRD1A, GABARAPL1, TBC1D24, MMP12, TBXA2R, DGKK, PLCXD3, KITLG, ALDOC, ZFP92, TMED8, SAXO5, TSEN34, NXF1, KY, NR1I2, LRRC8B, ADAT1, CRH, DHRS7, SIX5, LRFN1, XTBD1,
FBLN2, TMEM176B, SGCD, ALDH9A1, PRKAG2, PRDM5, SYCP2, CAMKK2, SEMA4A, FBXL7, C1R, JAG1, ZNF18, TFCP2L1, PAX6, PHAX, DHPS, FANCC, CSNK2B, YME1L1, ZBTB41, ATP6V1F, IRX1, SPINK13, BEND6,
PZP, RAD23B, AGBL2, NOL11, UNC13A, TMA16, SOX6, CLEC3A, LHCGR, CMTM2, MUC5AC, CFC1B, DDTL, PPM1D, FBF1, CHRDL1, SPATA31G1, SLC37A4, HAL, SMTNL1, USO1, FERMT1, PTDSS2, SUMO2, CCDC83,
LRRD1, FAM186B, NRBF2, VRK1, EIF4G3, SPATC1L, XIAP, ANXA5, SH3PXD2B, PAX8, GLRX3, PRR15, PLXND1, MAP7D2, TRABD, MMP21, PFKFB1, TKT, FCHO1, MARCHF11, ZKSCAN4, AGER, EIF6, TMIE, RASL11B,
GNA13, PGRMC1, TBX6, RASA4B, HS1BP3, ITSN1, POM121, AMPD2, NADK2, PNMA8C, GALP, ADSS2, NXPH1, SCARB1, TNF, APOA2, TDRD1, DEPDC7, SPINK4, NUDT21, KIF6, SAP30BP, LPA, MYBPH, ADRA2C,
SYT15, SPATA32, PFDN4, KRT8, IQCN, ERAS, SEL1L, SMARCD1, NASP, ZNF697, ADAMTS6, ANO5, ATP7B, ALG11, KRI1, ITGB5, BRINP1, PRMT1, HMGB3, KLF11, NLK, PRMT6, DCAF5, CLEC4F, DOCK11,
SLC47A1, PDCL, MAP4K5, IGFBP5, RASGRP1, UTP25, PADI4, CREG1, LIPF, PRXL2A, KXD1, BTBD6, CHD4, EFCC1, ETV6, COPS2, GALK2, KCNE5, CD2AP, PYGM, SCML4, EFHC1, NXPH4, SLC18A2, GPR143,
TRIM38, SPATA17, PFN3, POU4F1, BTBD2, RABEP2, TSEN2, CHAD, SMG6, SRR, LMF1, ZBTB5, PHACTR3, SLC39A2, RNF167, DDX27, GCSH, NUCB1, SPZ1, OTOS, CRISP3, OR2B6, ACCS, PFKFB3, CIROP

Gene list: Pparg::Rxra
Link: https://jaspar.elixir.no/matrix/MA0065.3
